ZNF786 human tf ARCHS4 coexpression
Homo sapiens, Enrichr library ARCHS4 TFs Coexp

Set type: genes whose expression correlates most with the named gene across public RNA-seq samples
Resource: http://amp.pharm.mssm.edu/archs4

Genes (299):
LINGO3, PIWIL3, KIN, RP5-890O15.3, SEMA5B, DEAF1, ZNF721, RP11-182N22.7, ZBTB25, SLC60A1, MGAT4C, FAM221A, RP11-262H14.5, F2RL3, AGMAT, CH17-39B16.1, PRRT3, LASP1NB, PTGR2, ARHGAP22, PCDHGA8, SRSF12, DHRS4, ANKLE1, ZNF891,
SERF1A, C2orf92, IGHV5-78, CEP89, OPHN1, NAGPA, CLCN3P1, FAR2P3, GJC1, MEIOC, FAXC, RP11-333E13.4, RIMBP3B, DRC4, ALG1, RPS26P55, ORC6, ZNF286A, AC005086.1, TOR1AIP2, AC108479.2, RP11-208P4.1, RP11-15G8.1, GFOD2, NPAP1,
CEP76, ZNF3, ZNF7, EPHA8, FEM1A, AL590235.1, SLC9A4, UNGP1, YWHAQP5, TMED11P, HERC2P5, RP11-570L14.1, SLC41A3, NDUFS5P3, MTND1P10, C9orf85, GOSR1, KRT17P2, FBXL18, LIX1, TCHHL1, KIR3DX1, RP11-64C12.3, SLC66A1, ABHD17AP3,
NMNAT1, ARL17B, P2RY8, CD99P1, ZBTB8A, RP4-559A3.7, ARHGEF38, KRT18P59, IQCK, C22orf23, VPS4A, FSAF1, RP1-296G17.3, ZNF426, AMD1P4, HIKESHI, BBS1, BRPF1, TMEM105, PPAT, RP11-483G21.3, CIBAR1, STK11IP, HOXD9, CH17-39B16.5,
RP13-130D24.1, KIAA1755, CCT6B, ZNF675, RAB4B, RP11-586D19.1, RP11-402J7.2, TDG, TLCD2, SGSH, ZNF713, TRIM73, PCDHA9, METTL6, RP5-877J2.1, TSLIG1, RPL29P25, ZNF280D, ZNF626, ZNF641, EMSY, ZNF396, CARM1LP, POU5F2, CATSPERB,
MGC2752, TMEM134, GOLGA1, NPFFR1, HRCT1, RP11-159F24.2, AP1G2, RAD51D, CFAP74, ZNF20, HLA-U, SNX29P1, OR52N4, ZNF785, ACBD7, RPL21P135, ATP1A4, RP11-142C4.4, FAM90A2P, FYTTD1, DOCK8-AS1, PREPL, NUGGC, RP11-6B6.3, AFMID,
C16orf46, RP11-226L15.1, C5AR2, PRR3, ZNF283, SINHCAFP2, RPSAP11, PMS1, OXLD1, ZNF737, RPS26P54, MLYCD, CYB561D1, ZRSR2, LLNLF-187D8.1, ANKRD36, B3GAT3, GLYATL1P4, PKD1L2, LYG1, NEDD1, RP11-435F13.2, PLPP5, CEP20, B3GNT5,
GAR1, ZNF286B, CROCCP2, CD164, METTL21A, PPWD1, SERPINH1P1, SLC25A24P2, NRIP1, CTC-543D15.1, PECR, SPATA6, GYG2P1, TMEM116, NME6, ARID4B, NCOA6, RP11-624J6.2, FXN, CTD-2228K2.2, ZBTB8B, SERF1B, SLC25A3P1, ZNF527, GEMIN6,
RILPL1, UBOX5, ZNF382, RP11-98J23.2, PFN1P10, FBL, DPY19L4, IFT43, RP11-686D22.7, EEF1A1P3, SPC25, RP11-286N22.8, RP11-2I17.1, SLX9P1, RTF1, CMB9-22P13.1, FLJ42102, A1BG, SLC22A14, NAP1L6P, CCDC146, GTF2A1, SH2B2, SANBR, POLN,
PIGY, HCAR1, CLDN9, USE1, LZTFL1, CTD-2576F9.1, CLHC1, GPR82, ZNF969P, CTD-2521M24.4, TRIM72, AK9, ATG10, AEBP2, MIIP, PRR19, ZNF556, BNIP3P37, ZNF419, NEK5, RGSL1, FTO, RP13-726E6.2, RNF223, MRPL57,
GABPB2, RPL23AP59, NUDT6, NACAP8, IL12RB1, RP11-521C10.1, PLD4, RP11-206L10.8, RP11-108K14.8, RPL39P36, PANO1, GK5, PPARA, RSU1P2, USHBP1, SEMA4F, RP3-449O17.1, ZNF849P, TTC6, DYNLT5, HERC2P8, LINC00933, PITHD1, LRRC34, TMEM233,
RIF1, RP11-213G2.5, NKAP, TULP2, SEPTIN7P2, RPL17P41, C2CD3, FOXG1, RPL5P15, FAM81A, RP11-144C15.1, ST3GAL5, CFAP99, ZNF813, ETNK1, TMED7, RPL12P4, SLC13A4, TEFM, INSC, IHO1, ZMAT1, CTD-2161E19.1, GPR157
